Organism: Homo sapiens
Source: Probes & Drugs

Targets (7):
- GRIN1 (glutamate ionotropic receptor NMDA type subunit 1): biochemical pActivity 4.71
- GRIN2A (glutamate ionotropic receptor NMDA type subunit 2A): biochemical pActivity 4.71
- GRIN2B (glutamate ionotropic receptor NMDA type subunit 2B): biochemical pActivity 4.71
- GRIN2C (glutamate ionotropic receptor NMDA type subunit 2C): biochemical pActivity 4.71
- GRIN2D (glutamate ionotropic receptor NMDA type subunit 2D): biochemical pActivity 4.71
- GRIN3A (glutamate ionotropic receptor NMDA type subunit 3A): biochemical pActivity 4.71
- GRIN3B (glutamate ionotropic receptor NMDA type subunit 3B): biochemical pActivity 4.71

Compound: Nle-Pro-Glu
